Organism: Rattus norvegicus
Source: MSigDB C2, Enrichment Map gene sets
Note: members projected from human orthologs

Genes (35):
- Cebpb (CCAAT/enhancer binding protein beta)
- Creb1 (cAMP responsive element binding protein 1)
- Rps6ka5 (ribosomal protein S6 kinase A5)
- Elk4 (ETS transcription factor ELK4)
- Atf6 (activating transcription factor 6)
- Esr1 (estrogen receptor 1)
- Csnk2a1 (casein kinase 2 alpha 1)
- Hbp1 (HMG-box transcription factor 1)
- Mapk11 (mitogen-activated protein kinase 11)
- Mef2c (myocyte enhancer factor 2C)
- Hspb1 (heat shock protein family B (small) member 1)
- Mknk1 (MAPK interacting serine/threonine kinase 1)
- Eif4e (eukaryotic translation initiation factor 4E)
- Tp53 (tumor protein p53)
- Nos2 (nitric oxide synthase 2)
- Gdi1 (GDP dissociation inhibitor 1)
- Krt8 (keratin 8)
- Eif4ebp1 (eukaryotic translation initiation factor 4E binding protein 1)
- Slc9a1 (solute carrier family 9 member A1)
- Jun (Jun proto-oncogene, AP-1 transcription factor subunit)
- Mapkapk2 (MAPK activated protein kinase 2)
- Csnk2a2 (casein kinase 2 alpha 2)
- Mapkapk3 (MAPK activated protein kinase 3)
- Pla2g4a (phospholipase A2 group 4A)
- Ppargc1a (PPARG coactivator 1 alpha)
- Usf1 (upstream transcription factor 1)
- Rab5a (RAB5A, member RAS oncogene family)
- Atf1 (activating transcription factor 1)
- Atf2 (activating transcription factor 2)
- Ddit3 (DNA-damage inducible transcript 3)
- Mapk14 (mitogen activated protein kinase 14)
- Mapkapk5 (MAPK activated protein kinase 5)
- Csnk2b (casein kinase 2 beta)
- Mitf (melanocyte inducing transcription factor)
- Ptgs2 (prostaglandin-endoperoxide synthase 2)

Pathway: PID_P38_ALPHA_BETA_DOWNSTREAM_PATHWAY
